Organism: Macaca mulatta
Source: Gene Ontology annotations
Aspect: molecular function
Evidence codes: IBA biological aspect of ancestor; IEA electronic annotation

Genes annotated directly (1):
- CSF3 (colony stimulating factor 3): enables, IBA; IEA

GO term: granulocyte colony-stimulating factor receptor binding
Binding to a granulocyte colony-stimulating factor receptor.
Identifier: GO:0005130
Synonyms: G-CSF receptor ligand; GC-SF receptor ligand; granulocyte colony stimulating factor receptor binding
Parent terms: is a cytokine receptor binding; is a growth factor receptor binding
